GO term: tendon development
Species: Bos taurus
Database: Gene Ontology annotations
Description: The process whose specific outcome is the progression of a tendon over time, from its formation to the mature structure. A tendon is a fibrous, strong, connective tissue that connects muscle to bone or integument and is capable of withstanding tension. Tendons and muscles work together to exert a pulling force.
Identifier: GO:0035989
Parent terms: is a connective tissue development
Child terms with annotated genes: tendon formation (2)
Aspect: biological process
Evidence codes: IBA biological aspect of ancestor; ISS sequence or structural similarity

Genes annotated directly (2):
- COMP (cartilage oligomeric matrix protein): involved in, IBA
- SCX (scleraxis bHLH transcription factor): involved in, ISS

Further genes annotated to more specific terms (1):
- BMP4 (bone morphogenetic protein 4)
